# amebiasis

Organism: Homo sapiens
Source: DISEASES (Jensen lab), experiments channel; confidence from 1 to 5

A parasitic protozoa infectious disease that involves infection caused by the amoeba Entamoeba histolytica. Amebic invasion of the intestinal lining causes dysentery, colitis or diarrhea. The infection can also spread through the blood to the liver and, rarely, to the lungs, brain or other organs.

Genes annotated directly (2):
- CCNY (cyclin Y): confidence 1, TIGA
- CREM (cAMP responsive element modulator): confidence 1, TIGA

Identifier: DOID:9181
Synonyms: amebiases; amebic abscess; Ameboma; amebomas; amoebiases; amoebiasis
Parent terms: is a parasitic protozoa infectious disease
